# retinoid binding

Organism: Mus musculus
Source: miEAA, miRPathDB GO Molecular function mature

microRNAs (9):
mmu-miR-1191b-3p, mmu-miR-1224-5p, mmu-miR-130a-3p, mmu-miR-130b-3p, mmu-miR-301a-3p, mmu-miR-3079-5p, mmu-miR-34b-3p, mmu-miR-466f-5p, mmu-miR-7650-3p
